Organism: Homo sapiens
Source: Harmonizome dataset PFOCR Pathway Figure Associations 2024
Set type: pathway
Association: protein-pathway associations extracted from figures in published literature
Measurement: association by literature curation

Genes (10):
ATF4, CPT1B, HDAC4, MTOR, OGA, OGT, REST, RYR2, SP1, XBP1

Gene list: PMC11126959__F4
Impact of sustained changes in cardiac O-GlcNAcylation (Pathway Figure Optical Character Recognition, )
Study: PMC11126959
Link: https://pfocr.wikipathways.org/figures/PMC11126959__F4.html
